# EPOETIN ALFA

Organism: Homo sapiens
Source: Harmonizome dataset DGIdb Drug Targets 2026
Set type: drug
Association: protein-drug associations by data aggregation and curation
Measurement: association by data aggregation

Genes (34):
- CISH (cytokine inducible SH2 containing protein)
- FXN (frataxin)
- STIM1 (stromal interaction molecule 1)
- GATA2 (GATA binding protein 2)
- CCL4 (C-C motif chemokine ligand 4)
- VAV1 (vav guanine nucleotide exchange factor 1)
- EPOR (erythropoietin receptor)
- STAT5B (signal transducer and activator of transcription 5B)
- HFE (homeostatic iron regulator)
- PLA2G7 (phospholipase A2 group VII)
- ORAI1 (ORAI calcium release-activated calcium modulator 1)
- GSTT1 (glutathione S-transferase theta 1)
- CDKN1B (cyclin dependent kinase inhibitor 1B)
- IL1R1 (interleukin 1 receptor type 1)
- IL3RA (interleukin 3 receptor subunit alpha)
- PTPRC (protein tyrosine phosphatase receptor type C)
- PLAT (plasminogen activator, tissue type)
- TH (tyrosine hydroxylase)
- AFP (alpha fetoprotein)
- NTF3 (neurotrophin 3)
- NT5E (5'-nucleotidase ecto)
- CDKN1A (cyclin dependent kinase inhibitor 1A)
- LDLR (low density lipoprotein receptor)
- ITGAL (integrin subunit alpha L)
- FCGR3B (Fc gamma receptor IIIb)
- CA2 (carbonic anhydrase 2)
- HSPA4 (heat shock protein family A (Hsp70) member 4)
- FCGR3A (Fc gamma receptor IIIa)
- BIRC5 (baculoviral IAP repeat containing 5)
- HIF1A (hypoxia inducible factor 1 subunit alpha)
- HRAS (HRas proto-oncogene, GTPase)
- MAPK14 (mitogen-activated protein kinase 14)
- BDNF (brain derived neurotrophic factor)
- NFE2L2 (NFE2 like bZIP transcription factor 2)

Link: https://dgidb.org/results?searchType=drug&searchTerms=EPOETIN ALFA
